Compound: Pataday
Species: Homo sapiens
Database: DSigDB
Evidence: approved drug, PubChem bioassay activity

Targets (3):
- HRH1 (histamine receptor H1)
- PLA2G7 (phospholipase A2 group VII)
- S100A4 (S100 calcium binding protein A4)
